# NOL8

Organism: Homo sapiens
Source: Harmonizome dataset Pathway Commons Protein-Protein Interactions
Set type: interacting protein
Association: protein-protein associations from low-throughput or high-throughput protein-protein interaction data
Measurement: association by data aggregation

nucleolar protein 8. NOL8 binds Ras-related GTP-binding proteins (see MIM 608267) and plays a role in cell growth (Sekiguchi et al., 2004 [PubMed 14660641]).[supplied by OMIM, Mar 2008] (NCBI Entrez Gene Database, 55035)

Genes (229):
ACIN1 ADGRV1 AFF4 AHCTF1 AIMP2 ANAPC1 ANAPC2 ANAPC5 APC ARHGEF17 ARHGEF2 AXIN1 BACH1 BAG2 BANF1 BBS9 CAMSAP2 CAMSAP3 CCDC77 CCNC CCNT1 CDC14A CDC23 CDC42EP1 CDK17
CDK19 CDK8 CELF1 CELF2 CHD9 CLASP2 CMSS1 CROCC CSNK1A1 CSNK1D CSNK1E CTNNA1 CTNNB1 DDB1 DDX20 DDX21 DDX31 DDX39B DDX3X DDX50 DDX52 DIAPH3 DNAJA1 DNALI1 DNM2
DYNLL2 EEF1A1 EIF4A1 EIF4G2 ELAVL1 ELL2 ENKD1 ERI2 FAM110B FBL FLII FRG1 FYTTD1 GCN1 GIPC1 GRIA4 GSK3B H1-4 HCFC1 HDAC6 HERC1 HIRA HLTF HMMR HNRNPF
HNRNPH1 HNRNPM HNRNPUL1 HSD17B4 HSP90AA1 HSPA1B HSPA1L HSPA9 HSPB1 HSPD1 IPO4 IQCB1 IQGAP3 KLHL40 KPNA2 LAGE3 LARS1 LMNA LRRFIP2 LUC7L3 MAGOH MAP2 MATR3 MED1 MED10
MED11 MED12 MED13 MED13L MED14 MED15 MED16 MED17 MED18 MED19 MED20 MED21 MED22 MED23 MED24 MED25 MED26 MED27 MED28 MED29 MED30 MED31 MED4 MED6 MED7
MED8 MED9 MSH6 MYBBP1A MYH2 NARF NIP7 NOC4L NOLC1 NONO NOP56 NOP58 NPM1 NUMA1 OGT OTUD4 PCM1 PCMTD2 PDCD7 PHF5A PIMREG PLEC PNN POLR2A POLR2B
POLR2C POLR2D POLR2E POLR2F POLR2G POLR2H POLR2I POLR2J POLR2L PPIG PPIH PRP4K PRPF3 PTBP1 PTBP2 PTBP3 PUF60 PUM1 RALY RANGAP1 RB1CC1 RBM14 RBM39 RBM4 RBMS1
RNPC3 RNPS1 RPAP2 RRAGA RRAGC RRAGD RRP36 RSL1D1 RUVBL1 SACK1D SACK1H SACS SCN3A SETX SF3A1 SF3B1 SF3B2 SMC4 SMN2 SNRNP48 SNRPD1 SRRM1 SRSF3 STIP1 SUGP2
SUPT16H TAF15 TARDBP TCF20 TCOF1 TENT4A TEX15 TMEM33 TMPO TMTC2 TRIM21 TRIM33 TTN U2SURP UBR5 UBTF UNC45A UPF1 VIPAS39 VPS33B XIRP1 XPC XRCC5 XRCC6 YWHAH
ZBTB9 ZCCHC10 ZMAT5 ZNF281

Link: http://www.ncbi.nlm.nih.gov/gene/55035
